# SOX4 (SRY-box transcription factor 4)

Organism: Homo sapiens
Source: ChEA3 tissue library, urinary
Content: genes co-expressed with the factor in samples of this tissue

Co-expressed genes (300):
MEX3A, USP42, MDK, RTF1, TGIF2, ANKRD11, PHF14, DNMT3A, MAGED4B, EFNB3, ATAT1, B4GALNT4, MFAP2, MARCKSL1, PDCD7, ZSCAN1, SMARCA4, LUC7L3, C20orf96, UBE2I, ARID4B, SSBP4, RP11-631M6.2, RBBP6, PABPN1,
ARID3A, PLEKHG2, ARGLU1, LPAR2, PTOV1, LRRIQ1, RP11-213G2.5, AGER, ADGRL1, CYTH2, RSF1, IGF2BP2, FGF23, COL26A1, TTF1, SAMD11, IP6K2, RBM25, STMN1, BRSK1, PRRT2, CHD7, RPSAP52, SELENOV, UPF3A,
CACNB3, SOX11, EFNA5, FOXC2, CTC-563A5.4, DYNC2I1, FBN3, BRD3, NECTIN2, PI4KAP2, IGDCC3, ID4, ELOBP4, AKAP8L, EVL, ZNF853, COL9A1, FAM171A2, NOVA1, RPS6KA6, DBN1, GDF11, WDR86, SLTM, GPR173,
EHMT2, ZNF827, MNS1, ZNF302, LYPD1, TEAD2, RP11-261B23.2, PRR36, COPG2, ACIN1, PIAS4, CTXN1, ZNF3, OR6V1, CPXM1, ARHGAP33, SCX, HOXD10, ZNF300, SHISA2, PLPPR3, HOXB5, HOXC9, LUC7L, DPP6,
LHX1, LRRC4B, TAF3, UBXN11, MPHOSPH8, CDK11A, MEST, ESF1, EGFL8, MACROH2A2, TRIM45, PCBP4, PAFAH1B3, CTD-3236F5.1, ZC3H13, TEAD3, RP11-231C14.4, KDM2B, HOXD11, ILF3, GPX7, WASH3P, TCF3, SSBP3, HMGN1P15,
AP4M1, PACS2, TUBB2B, CDK11B, LIMD2, PRSS50, HOXD9, REC8, NR2F1, RP11-524C21.1, ITM2C, SALL4, PIANP, MARCKS, SRRT, PNKP, TMEM216, VN1R1, PPP2R3B, MSI1, AC005776.1, NDN, GABBR1, ARHGAP39, RP11-129O7.2,
ZNF423, PTK7, NCAPGP1, SRSF12, ANO8, GPR161, NREP, PNISR, PLA2G4B, PNN, YTHDC1, CADM1, EBF4, ADAMTS7, ID3, HSP90AB4P, FAM133B, ETV4, UNK, RPS26P11, DMPK, RTL5, PTMA, GABBR2, BEX1,
HOXC8, RP11-248J23.5, KAT6B, SRSF6, HES4, NBPF14, WT1, TDG, SRSF11, SYNGAP1, NAB2, REST, ROR2, PAX2, SMARCE1, CTC-281F24.5, ING1, FAM133CP, TCEAL5, SAMD1, TCF25, EMID1, H3-3B, FGF17, SBK1,
LMO4, HOXC6, BGLAP, C1QTNF4, RELB, SOCS5P2, H1-10, ZCCHC3, GPC3, NLGN2, MXD3, NEMF, C2CD4C, GPC2, RBP1, GS1-164F24.1, DPYSL4, C19orf18, ADGRA3, MEIS3, SHC2, GTF2IRD1, TENM4, C1orf198, SLC32A1,
SPSB4, RAB34, H2BW2, CDH24, UPF3B, TRAF4, MAPK15, RPS15AP6, FOSL1P1, GIGYF1, AKAP17A, GPSM1, RBM15B, UPF2, FGD1, SINHCAF, CLASRP, MRPS21P7, ULK1, PCED1A, GOLGA2P7, HOXC5, H3-3A, PKDCC, MIB2,
VANGL2, HNRNPA0, IL3RA, GDNF, PCDHB15, BTNL2, CNTFR, GMFB, DDAH2, DMWD, BAHCC1, ZNF663P, TLE1, NCAM1, COL2A1, ZSWIM4, RP11-476B13.2, ZNF542P, BMP7, ZNF286A, CCNL2, GAPDHP66, ST8SIA2, RP11-697E2.9, ATRX,
SRF, SCUBE3, UPF3AP3, ZMYM5, NNAT, SIX5, EFS, BCL7A, CRIPTOP7, MTATP6P27, WDR6, WNK2, EFNA4, DCAF5, CYP27C1, ZNF730, ZMAT4, CES5AP1, ZSCAN9, MATCAP1, PLEKHA4, SRRM1, SFSWAP, NR2F2, MAP2K7
